allantoicase activity
Xenopus laevis, Gene Ontology annotations

Catalysis of the reaction: allantoate + H2O = (S)-ureidoglycolate + urea.

Identifier: GO:0004037
Synonyms: allantoine amidinohydrolase activity
Parent terms: is a hydrolase activity, acting on carbon-nitrogen (but not peptide) bonds, in linear amidines
Aspect: molecular function
Evidence codes: IEA electronic annotation

Genes annotated directly (1):
- allc.L (allantoicase L homeolog): enables, IEA
